microRNA set: response to cisplatin (GO:0072718)
Species: Rattus norvegicus
Database: miEAA, GO Annotations indirect mature

microRNAs (2):
- rno-miR-133a-3p
- rno-miR-1-3p
